# peptide receptor activity (GO:0001653)

Organism: Homo sapiens
Source: miEAA, GO Annotations indirect mature

microRNAs (112):
hsa-miR-1228-3p hsa-miR-1228-5p hsa-miR-1229-5p hsa-miR-124-3p hsa-miR-1247-3p hsa-miR-1271-3p hsa-miR-1273h-5p hsa-miR-1292-3p hsa-miR-1343-3p hsa-miR-143-3p hsa-miR-149-3p hsa-miR-1827 hsa-miR-197-5p hsa-miR-1976 hsa-miR-30b-3p hsa-miR-30c-1-3p hsa-miR-30c-2-3p hsa-miR-3116 hsa-miR-3122 hsa-miR-3132 hsa-miR-3149 hsa-miR-320a-3p hsa-miR-342-5p hsa-miR-3663-5p hsa-miR-3689a-3p
hsa-miR-3689b-3p hsa-miR-3689c hsa-miR-3689d hsa-miR-383-3p hsa-miR-3913-5p hsa-miR-3929 hsa-miR-4327 hsa-miR-4478 hsa-miR-450a-1-3p hsa-miR-4537 hsa-miR-455-3p hsa-miR-4633-3p hsa-miR-4649-3p hsa-miR-4651 hsa-miR-4664-5p hsa-miR-4683 hsa-miR-4701-5p hsa-miR-4708-5p hsa-miR-4722-3p hsa-miR-4722-5p hsa-miR-4728-5p hsa-miR-4735-5p hsa-miR-4770 hsa-miR-4775 hsa-miR-4794
hsa-miR-483-3p hsa-miR-485-5p hsa-miR-5186 hsa-miR-541-5p hsa-miR-550a-3-5p hsa-miR-550a-5p hsa-miR-5571-5p hsa-miR-5692a hsa-miR-590-3p hsa-miR-6072 hsa-miR-608 hsa-miR-6088 hsa-miR-6131 hsa-miR-6134 hsa-miR-6499-3p hsa-miR-6500-5p hsa-miR-6513-5p hsa-miR-6516-5p hsa-miR-660-3p hsa-miR-661 hsa-miR-664a-5p hsa-miR-665 hsa-miR-6727-3p hsa-miR-6737-5p hsa-miR-6742-3p
hsa-miR-6746-5p hsa-miR-6747-3p hsa-miR-6747-5p hsa-miR-6765-3p hsa-miR-6771-5p hsa-miR-6779-5p hsa-miR-6780a-5p hsa-miR-6783-3p hsa-miR-6785-5p hsa-miR-6788-5p hsa-miR-6791-3p hsa-miR-6799-5p hsa-miR-6807-5p hsa-miR-6808-5p hsa-miR-6812-5p hsa-miR-6819-5p hsa-miR-6829-3p hsa-miR-6840-3p hsa-miR-6851-5p hsa-miR-6852-5p hsa-miR-6861-5p hsa-miR-6874-5p hsa-miR-6880-5p hsa-miR-6883-5p hsa-miR-6884-5p
hsa-miR-6890-5p hsa-miR-6891-3p hsa-miR-6893-5p hsa-miR-7106-5p hsa-miR-7160-5p hsa-miR-7846-3p hsa-miR-7977 hsa-miR-8070 hsa-miR-887-5p hsa-miR-939-3p hsa-miR-940 hsa-miR-944
